Organism: Mus musculus
Source: Mouse Genome Informatics, Mammalian Phenotype annotations of single-gene genotypes

Genes whose perturbation gives this phenotype (3):
- Nipbl (NIPBL cohesin loading factor): Nipbl<Gt(RRS564)Byg>/Nipbl<+> PMID:19763162
- Mto1 (mitochondrial tRNA translation optimization 1): Mto1<Gt(G019A03)Wrst>/Mto1<Gt(G019A03)Wrst> PMID:25506927
- Pde4d (phosphodiesterase 4D, cAMP specific): Pde4d<tm1Mct>/Pde4d<tm1Mct> PMID:33609559

Further genes annotated to more specific terms (9):
- Por (cytochrome p450 oxidoreductase)
- Oprm1 (opioid receptor, mu 1)
- Bloc1s3 (biogenesis of lysosomal organelles complex-1, subunit 3)
- Oprk1 (opioid receptor, kappa 1)
- Gabre (gamma-aminobutyric acid (GABA) A receptor, subunit epsilon)
- Gabra2 (gamma-aminobutyric acid type A receptor subunit alpha 2)
- Scn8a (sodium channel, voltage-gated, type VIII, alpha)
- Gabrd (gamma-aminobutyric acid (GABA) A receptor, subunit delta)
- Unc79 (unc-79 homolog)

Phenotype: abnormal behavioral response to anesthetic
anomaly in the behavioral changes that follow exposure to an anesthetizing agent
Identifier: MP:0009777
Synonyms: abnormal behavioural response to anaesthetic
Parent terms: is a abnormal behavioral response to xenobiotic
Child terms with annotated genes: impaired behavioral response to anesthetic (5); enhanced behavioral response to anesthetic (5)
